# endosome membrane

Organism: Arabidopsis thaliana
Source: Gene Ontology annotations
Aspect: cellular component
Evidence codes: EXP inferred from experiment; IBA biological aspect of ancestor; IDA direct assay; IEA electronic annotation; ISS sequence or structural similarity; NAS non-traceable author statement; TAS traceable author statement

The lipid bilayer surrounding an endosome.

Genes annotated directly (42):
- AT2G25350 (Phox (PX) domain-containing protein): is active in, IBA | located in, IDA PMID:27288222; IEA
- ARA7 (Ras-related small GTP-binding family protein): located in, EXP PMID:15608333; EXP PMID:16103374; EXP PMID:24824487; IEA
- EHD1 (EPS15 homology domain 1): located in, EXP PMID:18547399; EXP PMID:23342166; IEA
- EDR2 (ENHANCED DISEASE RESISTANCE 2): located in, IDA PMID:17612410; IEA
- SYP51 (syntaxin of plants 51): located in, NAS PMID:11115874; TAS PMID:11115874; IEA
- ARA6 (Ras-related small GTP-binding family protein): located in, EXP PMID:23482856; IEA
- VTI13 (vesicle transport V-snare 13): located in, IDA PMID:24737717; IEA
- SOL1: located in, IDA PMID:24118638; IEA
- BIK1 (botrytis-induced kinase1): located in, EXP PMID:32404997; IEA
- MSS3 (Calcium-binding EF-hand family protein): located in, IDA PMID:27029353; IEA | part of, IDA PMID:27029353
- DEK1 (calpain-type cysteine protease family): located in, IDA PMID:17933905; IEA
- ADS1: located in, IDA PMID:24391508; IEA
- NHX6 (Na+/H+ antiporter 6): located in, EXP PMID:21278129; IEA
- FAB1A (1-phosphatidylinositol-3-phosphate 5-kinase FAB1A): is active in, IBA | located in, IEA
- ECA3 (endoplasmic reticulum-type calcium-transporting ATPase 3): located in, EXP PMID:18567829; IEA
- AT3G57880 (Calcium-dependent lipid-binding (CaLB domain) plant phosphoribosyltransferase family protein): located in, EXP PMID:29259105; IEA
- AT1G22610 (C2 calcium/lipid-binding plant phosphoribosyltransferase family protein): located in, EXP PMID:29259105; IEA
- FLS2: located in, EXP PMID:24923602; EXP PMID:32404997; IEA
- RHA1: located in, EXP PMID:12724533; EXP PMID:15509844; IEA
- AT3G15920 (Phox (PX) domain-containing protein): is active in, IBA | located in, IDA PMID:27288222; IEA
- AT4G11610 (C2 calcium/lipid-binding plant phosphoribosyltransferase family protein): located in, EXP PMID:29259105; IEA
- AT4G32160 (Phox (PX) domain-containing protein): is active in, IBA | located in, IDA PMID:27288222; IEA
- VPS35A (vacuolar protein sorting-associated 35A-like protein): located in, IDA PMID:23362252; IEA
- AVP1 (Inorganic H pyrophosphatase family protein): located in, IDA PMID:16210544; IEA
- BOR1 (HCO3- transporter family): located in, EXP PMID:12447444; EXP PMID:16103374; EXP PMID:27449211; IEA
- CRLK1 (Protein kinase superfamily protein): located in, IDA PMID:20724845; IEA
- AT3G59440 (Calcium-binding EF-hand family protein): located in, IEA | part of, IDA PMID:27029353
- VAMP727 (vesicle-associated membrane protein 727): located in, EXP PMID:15342965; IEA
- AT1G48550 (Vacuolar protein sorting-associated protein 26): colocalizes with, IDA PMID:29495075
- NRAMP6 (NRAMP metal ion transporter 6): located in, IDA PMID:35365951
- RGS1 (REGULATOR OF G-PROTEIN SIGNALING 1): located in, IDA PMID:22940907; IEA
- AT1G51570 (Calcium-dependent lipid-binding (CaLB domain) plant phosphoribosyltransferase family protein): located in, EXP PMID:29259105; EXP PMID:29742441; IEA
- MTM1: located in, EXP PMID:22324391; IEA
- SYP52 (syntaxin of plants 52): located in, NAS PMID:11115874; TAS PMID:11115874; IEA
- RAB7B (RAB GTPase homolog G3F): located in, EXP PMID:23362252; IDA PMID:24824487; IEA
- FAB1B (phosphatidylinositol-4-phosphate 5-kinase family protein): is active in, IBA | located in, IEA
- BAK1 (BRI1-associated receptor kinase): located in, EXP PMID:15548744; IEA
- NHX5 (sodium hydrogen exchanger 5): located in, EXP PMID:21278129; IEA
- NCRK (Protein kinase superfamily protein): located in, IDA PMID:18088316
- GRV2 (DNAJ heat shock N-terminal domain-containing protein): is active in, IBA | located in, EXP PMID:17259264; EXP PMID:17971043; IEA
- SNX1 (sorting nexin 1): is active in, IBA | located in, IEA
- VPS15 (protein kinase family protein / WD-40 repeat family protein): located in, IDA PMID:22361507; IEA

Genes annotated directly: located in, IEA (43):
- VPS35B (VPS35 homolog B)
- PRA1.B1 (prenylated RAB acceptor 1.B1)
- RABA2b (RAB GTPase homolog A2B)
- AT1G71300 (Vps52 / Sac2 family)
- SPPL5 (SIGNAL PEPTIDE PEPTIDASE-LIKE 5)
- VPS26A (vacuolar protein sorting 26A)
- SPPL1 (SIGNAL PEPTIDE PEPTIDASE-LIKE 1)
- SNX2b (sorting nexin 2B)
- BRI1 (Leucine-rich receptor-like protein kinase family protein)
- RABA3 (RAB GTPase homolog A3)
- PRA1.F4 (prenylated RAB acceptor 1.F4)
- PRA1.B4 (prenylated RAB acceptor 1.B4)
- RABA2D (RAB GTPase homolog A2D)
- RABA2c (RAB GTPase homolog A2C)
- AT5G45560 (Pleckstrin homology (PH) domain-containing protein / lipid-binding START domain-containing protein)
- SPPL2 (SIGNAL PEPTIDE PEPTIDASE-LIKE 2)
- MPI7 (CAMV movement protein interacting protein 7)
- PRA1.A2 (prenylated RAB acceptor 1.A2)
- PRA1.E (prenylated RAB acceptor 1.E)
- RAB11c (RAB GTPase 11C)
- GN (sec7 domain-containing protein)
- AT1G50970 (Membrane trafficking VPS53 family protein)
- PRA1.F1 (prenylated RAB acceptor 1.F1)
- MSBP1 (membrane steroid binding protein 1)
- MAG1 (Calcineurin-like metallo-phosphoesterase superfamily protein)
- PRA1.B2 (prenylated RAB acceptor 1.B2)
- VPS35C (VPS35 homolog C)
- SPPL4 (SIGNAL PEPTIDE PEPTIDASE-LIKE 4)
- SPPL3 (SIGNAL PEPTIDE PEPTIDASE-LIKE 3)
- PRA1.A3 (prenylated RAB acceptor 1.A3)
- SYTA (synaptotagmin A)
- VPS20.2 (vacuolar protein sorting-associated protein 20.2)
- SNX2a (sorting nexin 2A)
- PRA1.B3 (prenylated RAB acceptor 1.B3)
- HIT1 (Membrane trafficking VPS53 family protein)
- PRA7 (PRA1 (Prenylated rab acceptor) family protein)
- VPS26B (vacuolar protein sorting 26B)
- POK (Vps52 / Sac2 family)
- PRA1.B5 (prenylated RAB acceptor 1.B5)
- PRA1.G1 (prenylated RAB acceptor 1.G1)
- AT3G56920 (DHHC-type zinc finger family protein)
- CAX9 (cation exchanger 9)
- AT1G32410 (Vacuolar protein sorting 55 (VPS55) family protein)

Genes annotated directly: located in, ISS; IEA (18):
- AT1G08350 (Endomembrane protein 70 protein family)
- AT1G12470 (zinc ion binding protein)
- AT1G14670 (Endomembrane protein 70 protein family)
- AT1G22860 (Vacuolar sorting protein 39)
- AT2G01970 (Endomembrane protein 70 protein family)
- AT2G24170 (Endomembrane protein 70 protein family)
- AT4G12650 (Endomembrane protein 70 protein family)
- AT5G25100 (Endomembrane protein 70 protein family)
- AT5G35160 (Endomembrane protein 70 protein family)
- AT5G37310 (Endomembrane protein 70 protein family)
- EHD2 (EPS15 homology domain 2)
- EMP1 (Endomembrane protein 70 protein family)
- EXT-like (hydroxyproline-rich glycoprotein family protein)
- TMN1 (transmembrane nine 1)
- TMN6 (Endomembrane protein 70 protein family)
- TMN7 (transmembrane nine 7)
- VPS46.1 (vacuolar protein sorting 46.1)
- VPS46.2 (SNF7 family protein)

Genes annotated directly: is active in, IBA (11):
FAB1C delta-ADR AT2G19240 AGD2 AGD4 SFC FAB1D AT4G29950 AT2G01690 AT5G57210 AGD1

Further genes annotated to more specific terms (60):
ARLA1A, ARLA1B, ARLA1C, ARLA1D, AT1G09330, AT1G20110, AT1G22870, AT1G71410, AT2G17990, AT2G32760, AT2G36680, AT2G38410, AT2G38830, AT2G45670, AT3G12010, AT3G15380, AT3G28270, AT3G31960, AT4G30240, AT5G03345, AT5G04920, AT5G19700, AT5G52050, AT5G53330, AT5G64500,
AT5G65687, ATMIN7, CR4, ELC, ELC-Like, HAP13, RABA1d, RABA4B, SAR1, SC3, SCAMP2, SCAMP3, SCAMP4, SCAMP5, SKD1, SNF7.1, SNF7.2, VAMP721, VAMP724, VAMP725, VAMP726, VPS2.1, VPS2.2, VPS2.3, VPS20.1,
VPS22, VPS24.1, VPS24.2, VPS25, VPS28-1, VPS28-2, VPS37-1, VPS60.1, VPS60.2, ZF14

Identifier: GO:0010008
Synonyms: endosomal membrane
Parent terms: is a cytoplasmic vesicle membrane; is a bounding membrane of organelle; part of endosome
Child terms with annotated genes: ESCRT I complex (9); ESCRT II complex (4); ESCRT III complex (13); cytoplasmic side of endosome membrane (2); early endosome membrane (18); late endosome membrane (27); Vps55/Vps68 complex (1); recycling endosome membrane (5)
